microRNA set: response to type II interferon (GO:0034341)
Species: Rattus norvegicus
Database: miEAA, GO Annotations indirect mature

microRNAs (1):
- rno-miR-141-3p
